Regulon: AT4G16750 binding targets
Species: Arabidopsis thaliana
Database: Plant Cistrome DAP-seq (O'Malley et al. 2016)
Family: AP2EREBP
Product: Integrase-type DNA-binding superfamily protein
GEO sample: GSM1925043
Assay: DAP-seq on PCR-amplified, unmethylated leaf genomic DNA
Peaks: 304
Target rule: peak summit from 1,000 bp upstream to 200 bp downstream of the gene start

Genes with a peak near their start (111):
ABCB1, ABCG5, ABR1, ACD1-LIKE, ADK1, ADS2, AT1G04200, AT1G05860, AT1G12070, AT1G13930, AT1G15825, AT1G15830, AT1G19960, AT1G26640, AT1G26650, AT1G29470, AT1G55365, AT1G64490, AT1G72170, AT1G76185, AT1G76878, AT2G01010, AT2G01020, AT2G01021, AT2G01023,
AT2G07687, AT2G08986, AT2G11462, AT2G16586, AT2G16750, AT2G22900, AT2G25720, AT2G31218, AT2G31220, AT2G38870, AT2G40200, AT2G42170, AT2G42320, AT2G46520, AT2G46535, AT3G01930, AT3G11591, AT3G14890, AT3G15480, AT3G17130, AT3G19370, AT3G41979, AT3G49230, AT3G59052, AT3G60075,
AT4G01400, AT4G01410, AT4G10270, AT4G18030, AT4G25660, AT4G31441, AT4G34480, AT4G39838, AT5G01970, AT5G02450, AT5G03030, AT5G04170, AT5G11130, AT5G17570, AT5G34829, AT5G39940, AT5G41450, AT5G50990, ATK2, AXS2, BGAL3, BUBR1, CAK4, CCD7, CESA1,
CESA2, CSI1, FBW2, G6PD5, GALS1, GH9A1, GH9B18, GH9B8, LHCB6, LRS1, MCT2, MPK20, MSR1, MTHFR2, MUR3, MYB9, NAC086, NDF5, NP3, OPR1, PAO3, PERK4, PLC1, POM1, PYL7,
RAS1, RLK902, ROC3, RTNLB13, sks15, SLK1, SLO2, SUVR4, TPR3, U2.2, XIB
